RPL23A (Homo sapiens): relations recorded in curated interaction databases (part 2 of 2)

RPL23A interacts with RPL6 (IntAct/BioGRID) [PMID 22939629, 25901680, 26344197, 29143818, 33479117, 35831314]; RPL7 (IntAct/BioGRID) [PMID 22939629, 25901680, 26344197, 29143818, 33479117]; RPL7A (IntAct/BioGRID) [PMID 22863883, 22939629, 25901680, 26344197, 29143818, 33479117 and 2 more]; RPL7L1 (BioGRID) [PMID 24981860]; RPL8 (IntAct/BioGRID) [PMID 22939629, 24981860, 25901680, 26344197, 29143818, 33479117 and 1 more]; RPL9 (IntAct/BioGRID) [PMID 22939629, 25901680, 26344197, 29143818, 33479117]; RPL9P7 (IntAct/BioGRID) [PMID 22939629, 25901680, 26344197, 29143818, 33479117]; RPL9P8 (IntAct/BioGRID) [PMID 22939629, 25901680, 26344197, 29143818, 33479117]; RPLP0 (BioGRID) [PMID 22863883, 22939629, 26344197, 33961781, 35831314]; RPLP0P6 (BioGRID) [PMID 22939629]; RPLP1 (BioGRID) [PMID 26344197, 35831314]; RPLP2 (BioGRID) [PMID 26344197, 35831314]; RPN1 (BioGRID) [PMID 32788342]; RPS10 (IntAct/BioGRID) [PMID 25901680, 26344197, 29143818, 33961781]; RPS10P5 (BioGRID) [PMID 22939629]; RPS11 (IntAct/BioGRID) [PMID 22863883, 22939629, 25901680, 26344197, 29143818]; RPS12 (IntAct/BioGRID) [PMID 26344197, 29143818]; RPS13 (IntAct/BioGRID) [PMID 22939629, 25901680, 26344197, 29143818]; RPS14 (IntAct/BioGRID) [PMID 22939629, 25901680, 26344197, 29143818]; RPS15 (IntAct/BioGRID) [PMID 25901680, 26344197, 29143818, 33961781]; RPS15A (IntAct/BioGRID) [PMID 22939629, 25901680, 26344197, 29143818]; RPS16 (IntAct/BioGRID) [PMID 22939629, 25901680, 26344197, 29143818, 33961781, 35271311]; RPS17 (IntAct/BioGRID) [PMID 25901680, 26344197, 29143818, 33961781]; RPS18 (IntAct/BioGRID) [PMID 25901680, 26344197, 29143818]; RPS19 (IntAct/BioGRID) [PMID 22939629, 24981860, 25901680, 26344197, 29143818, 33961781].
RPL23A interacts with RPS2 (IntAct/BioGRID) [PMID 22939629, 25901680, 26344197, 28514442, 29143818, 33961781]; RPS20 (IntAct/BioGRID) [PMID 22939629, 25901680, 26344197, 29143818, 34079125]; RPS21 (IntAct/BioGRID) [PMID 22939629, 25901680, 29143818]; RPS23 (IntAct/BioGRID) [PMID 22939629, 25901680, 26344197, 29143818, 33961781]; RPS24 (IntAct/BioGRID) [PMID 22939629, 25901680, 29143818, 33961781]; RPS25 (IntAct/BioGRID) [PMID 22939629, 25901680, 26344197, 29143818]; RPS26 (IntAct/BioGRID) [PMID 22939629, 25901680, 26344197, 29143818]; RPS26P11 (BioGRID) [PMID 33961781]; RPS27 (IntAct/BioGRID) [PMID 22863883, 25901680, 26344197, 29143818]; RPS27A (IntAct/BioGRID) [PMID 22939629, 25901680, 29143818]; RPS27L (BioGRID) [PMID 22939629]; RPS28 (IntAct/BioGRID) [PMID 22939629, 25901680, 29143818]; RPS29 (IntAct) [PMID 25901680, 29143818]; RPS3 (IntAct/BioGRID) [PMID 22939629, 25901680, 26344197, 29143818, 33961781]; RPS3A (IntAct/BioGRID) [PMID 22939629, 25901680, 26344197, 29143818, 33961781]; RPS4X (IntAct/BioGRID) [PMID 22939629, 25901680, 26344197, 29143818]; RPS4Y1 (BioGRID) [PMID 33961781]; RPS5 (IntAct/BioGRID) [PMID 22939629, 25901680, 26344197, 29143818, 33961781]; RPS6 (IntAct/BioGRID) [PMID 22939629, 25901680, 26344197, 29143818, 33961781]; RPS6KB2 (BioGRID) [PMID 25324306]; RPS7 (IntAct/BioGRID) [PMID 22939629, 25901680, 26344197, 29143818]; RPS8 (IntAct/BioGRID) [PMID 22939629, 25901680, 26344197, 29143818, 33961781]; RPS9 (IntAct/BioGRID) [PMID 22939629, 25901680, 26344197, 29143818, 33961781]; RPSA (IntAct/BioGRID) [PMID 22939629, 25901680, 26344197, 29143818, 33961781]; RRP12 (BioGRID) [PMID 33961781].
RPL23A interacts with RRP1B (IntAct/BioGRID) [PMID 20926688, 24981860]; RRS1 (IntAct/BioGRID) [PMID 28514442, 33961781]; RSBN1 (BioGRID) [PMID 33961781]; RSBN1L (BioGRID) [PMID 33961781]; RSL24D1 (BioGRID) [PMID 33961781]; RTCA (IntAct/BioGRID) [PMID 17353931]; RUFY1 (BioGRID) [PMID 36282215]; SAFB (BioGRID) [PMID 35831314]; SART1 (BioGRID) [PMID 24981860]; SEC61B (BioGRID) [PMID 35271311]; SET (IntAct/BioGRID) [PMID 24981860, 33961781]; SF3B1 (IntAct/BioGRID) [PMID 22751105, 30021884]; SF3B2 (BioGRID) [PMID 33961781]; SFN (BioGRID) [PMID 17361185]; SFPQ (BioGRID) [PMID 24981860]; SHARPIN (BioGRID) [PMID 28775156]; SIRT6 (BioGRID) [PMID 34244565]; SIRT7 (BioGRID) [PMID 22586326]; SLC1A2 (BioGRID) [PMID 26344197]; SLC25A5 (BioGRID) [PMID 22939629]; SMARCA4 (BIND) [PMID 15035981, 15616580]; SMARCA5 (BIND) [PMID 15616580]; SMARCC2 (BIND) [PMID 15035981]; SMYD2 (IntAct) [PMID 17353931]; SNAI1 (BioGRID) [PMID 29331416].
RPL23A interacts with SND1 (BioGRID) [PMID 22863883]; SNIP1 (BioGRID) [PMID 30404004]; SNRNP70 (BioGRID) [PMID 29802200]; SNU13 (BioGRID) [PMID 22939629]; SNW1 (IntAct) [PMID 20467437]; SP1 (BIND) [PMID 15619633]; SP100 (IntAct/BioGRID) [PMID 24981860]; SP3 (BIND) [PMID 15619633]; SREK1 (BioGRID) [PMID 33961781]; SRP19 (BioGRID) [PMID 35271311]; SRP68 (BioGRID) [PMID 35271311]; SRP72 (BioGRID) [PMID 35271311]; SRP9 (BioGRID) [PMID 35271311]; SRPK2 (BioGRID) [PMID 33961781]; SRSF5 (BioGRID) [PMID 33961781]; SSB (BioGRID) [PMID 35271311]; SSR1 (BioGRID) [PMID 34079125]; STAM2 (IntAct) [PMID 31585087]; STAT1 (IntAct) [PMID 31585087]; STAU1 (BioGRID) [PMID 33961781]; STAU2 (BioGRID) [PMID 33961781]; STIP1 (BioGRID) [PMID 33239621]; SUPT16H (BIND) [PMID 15546612]; SURF6 (BioGRID) [PMID 33961781]; SYNCRIP (BioGRID) [PMID 22863883].
RPL23A interacts with TAF1D (BioGRID) [PMID 33961781]; TARDBP (BioGRID) [PMID 20020773]; TCF3 (BioGRID) [PMID 22354994]; TFB1M (BioGRID) [PMID 33961781]; TFCP2 (BioGRID) [PMID 31501420]; TFIP11 (BioGRID) [PMID 34133714]; TGFB1 (BioGRID) [PMID 27684187]; TMPO (BioGRID) [PMID 28902428]; TNPO1 (BioGRID/HPRD) [PMID 9687515, 11682607]; TOE1 (BioGRID) [PMID 33961781]; TOP1 (BioGRID) [PMID 24981860]; TP53 (BioGRID) [PMID 23443559, 32807901]; TPT1 (BioGRID) [PMID 35271311]; TRAF4 (BioGRID) [PMID 35895752]; TRAF6 (IntAct) [PMID 17353931]; TRIM14 (BioGRID) [PMID 29053956]; TRIM25 (IntAct/BioGRID) [PMID 23853584, 29117863]; TRIM31 (BioGRID) [PMID 34650049]; TRIM37 (BioGRID) [PMID 33194618]; TRIM67 (BioGRID) [PMID 36215168]; TRIP4 (BioGRID) [PMID 27684187]; TRMT1L (BioGRID) [PMID 33961781]; TSPYL5 (IntAct/BioGRID) [PMID 24981860]; TTF1 (BioGRID) [PMID 33961781]; TUBGCP3 (BioGRID) [PMID 23443559].
RPL23A interacts with TUFM (BioGRID) [PMID 22939629]; UBA52 (IntAct) [PMID 25901680, 29143818, 33479117]; UBE2O (BioGRID) [PMID 33961781]; UBL4A (BioGRID) [PMID 23246001]; UBQLN1 (BioGRID) [PMID 33277362]; UFL1 (BioGRID) [PMID 32807901]; URB2 (BioGRID) [PMID 33961781]; USP15 (BioGRID) [PMID 32671073]; UTP3 (BioGRID) [PMID 33961781]; VASN (BioGRID) [PMID 22939629]; VCAM1 (IntAct) [PMID 22623428]; VHL (IntAct) [PMID 17353931]; VRK1 (BioGRID) [PMID 28927264]; VRK3 (BioGRID) [PMID 28927264]; WDR5 (BioGRID) [PMID 33022573]; WDR77 (BioGRID) [PMID 28977470]; WWP2 (BioGRID) [PMID 31048545]; XPO1 (BioGRID) [PMID 26673895]; YAP1 (BioGRID) [PMID 31501420]; YBX1 (BioGRID) [PMID 22863883, 33961781]; YBX3 (BioGRID) [PMID 33961781, 35831314]; YTHDC1 (BioGRID) [PMID 33961781]; YTHDC2 (BioGRID) [PMID 33961781]; YY1 (BioGRID) [PMID 24981860]; ZBTB48 (BioGRID) [PMID 33961781].
RPL23A interacts with ZC3H18 (IntAct/BioGRID) [PMID 29298432]; ZC3H3 (BioGRID) [PMID 33961781]; ZC3H8 (BioGRID) [PMID 33961781]; ZC3HAV1 (BioGRID) [PMID 33961781]; ZCRB1 (BioGRID) [PMID 33961781]; ZEB1 (BioGRID) [PMID 34462429]; ZFP91 (BioGRID) [PMID 33961781]; ZNF107 (BioGRID) [PMID 33961781]; ZNF189 (BioGRID) [PMID 33961781]; ZNF317 (BioGRID) [PMID 33961781]; ZNF346 (BioGRID) [PMID 33961781]; ZNF358 (BioGRID) [PMID 33961781]; ZNF48 (BioGRID) [PMID 33961781]; ZNF616 (BioGRID) [PMID 33961781]; ZNF668 (BioGRID) [PMID 33961781]; ZNF70 (BioGRID) [PMID 33961781]; ZNF711 (BioGRID) [PMID 33961781]; ZNF768 (BioGRID) [PMID 33961781]; ZNF770 (BioGRID) [PMID 33961781]; ZNF771 (BioGRID) [PMID 33961781]; ZNF800 (BioGRID) [PMID 33961781]; ZNF888 (BioGRID) [PMID 33961781]; ZNF92 (BioGRID) [PMID 33961781]; ZRANB1 (BioGRID) [PMID 35944360]; ZSCAN25 (BioGRID) [PMID 33961781].
RPL23A is in a complex with ACTA2 (CORUM) [PMID 12777385]; ACTG2 (CORUM) [PMID 12777385]; BRIX1 (CORUM) [PMID 12777385]; DDX21 (CORUM) [PMID 12777385]; DHX9 (CORUM) [PMID 12777385]; EBNA1BP2 (CORUM) [PMID 12777385]; EEF1A1 (CORUM) [PMID 12777385]; EEF2 (CORUM) [PMID 12777385]; FAU (CORUM) [PMID 14681386]; FBL (CORUM) [PMID 12777385]; GNL3 (CORUM) [PMID 12777385]; H1-10 (CORUM) [PMID 12777385]; H1-3 (CORUM) [PMID 12777385]; H2BC14 (CORUM) [PMID 12777385]; HNRNPA1 (CORUM) [PMID 12777385]; HNRNPM (CORUM) [PMID 12777385]; HNRNPU (CORUM) [PMID 12777385]; IGF2BP1 (CORUM) [PMID 12777385]; ILF2 (CORUM) [PMID 12777385]; ILF3 (CORUM) [PMID 12777385]; LUC7L2 (CORUM) [PMID 12777385]; LYAR (CORUM) [PMID 12777385]; MYBBP1A (CORUM) [PMID 12777385]; NAP1L1 (CORUM) [PMID 12777385]; NCL (CORUM) [PMID 12777385].
RPL23A is in a complex with NOLC1 (CORUM) [PMID 12777385]; NOP56 (CORUM) [PMID 12777385]; NOP58 (CORUM) [PMID 12777385]; NPM1 (CORUM) [PMID 12777385]; PWP1 (CORUM) [PMID 12777385]; RBM28 (CORUM) [PMID 12777385]; RNA28S5 (IntAct) [PMID 14681455, 25901680, 26684695, 30075139, 34081545, 36517592]; RNA5-8S5 (IntAct) [PMID 14681455, 25901680, 26684695, 30075139, 34081545, 36517592]; RNA5S17 (IntAct) [PMID 14681455, 25901680, 26684695, 30075139, 34081545, 36517592]; RPL10 (IntAct/CORUM) [PMID 12777385, 14681386, 14681455, 25901680, 26684695, 30075139 and 2 more]; RPL10A (IntAct/CORUM) [PMID 12777385, 14681386, 14681455, 25901680, 26684695, 30075139 and 2 more]; RPL10L (IntAct) [PMID 14681455, 25901680, 30075139]; RPL11 (IntAct/CORUM) [PMID 12777385, 14681386, 14681455, 25901680, 26684695, 30075139 and 2 more]; RPL12 (IntAct/CORUM) [PMID 12777385, 14681386, 14681455, 25901680, 26684695, 30075139 and 2 more]; RPL13 (IntAct/CORUM) [PMID 12777385, 14681386, 14681455, 25901680, 26684695, 30075139 and 2 more]; RPL13A (IntAct/CORUM) [PMID 12777385, 14681386, 14681455, 25901680, 26684695, 30075139 and 2 more]; RPL14 (IntAct/CORUM) [PMID 12777385, 14681386, 14681455, 25901680, 26684695, 30075139 and 2 more]; RPL15 (IntAct/CORUM) [PMID 12777385, 14681386, 14681455, 25901680, 26684695, 30075139 and 2 more]; RPL17 (IntAct/CORUM) [PMID 12777385, 14681386, 14681455, 25901680, 26684695, 30075139 and 2 more]; RPL18 (IntAct/CORUM) [PMID 12777385, 14681386, 14681455, 25901680, 26684695, 30075139 and 2 more]; RPL18A (IntAct/CORUM) [PMID 12777385, 14681386, 14681455, 25901680, 26684695, 30075139 and 2 more]; RPL19 (IntAct/CORUM) [PMID 12777385, 14681386, 14681455, 25901680, 26684695, 30075139 and 2 more]; RPL21 (IntAct/CORUM) [PMID 12777385, 14681386, 14681455, 25901680, 26684695, 30075139 and 2 more]; RPL22 (CORUM) [PMID 12777385, 14681386]; RPL23 (IntAct/CORUM) [PMID 12777385, 14681386, 14681455, 25901680, 26684695, 30075139 and 2 more].
RPL23A is in a complex with RPL24 (IntAct/CORUM) [PMID 12777385, 14681386, 14681455, 25901680, 26684695, 30075139 and 2 more]; RPL26 (CORUM) [PMID 12777385, 14681386]; RPL27 (IntAct/CORUM) [PMID 12777385, 14681386, 14681455, 25901680, 26684695, 30075139 and 2 more]; RPL27A (IntAct/CORUM) [PMID 12777385, 14681386, 14681455, 25901680, 26684695, 30075139 and 2 more]; RPL28 (IntAct/CORUM) [PMID 12777385, 14681386, 14681455, 25901680, 26684695, 30075139 and 2 more]; RPL29 (IntAct/CORUM) [PMID 12777385, 14681386, 14681455, 25901680, 26684695, 30075139 and 2 more]; RPL3 (IntAct/CORUM) [PMID 12777385, 14681386, 14681455, 25901680, 30075139]; RPL30 (IntAct/CORUM) [PMID 12777385, 14681386, 14681455, 25901680, 26684695, 30075139 and 2 more]; RPL31 (IntAct/CORUM) [PMID 12777385, 14681386, 14681455, 25901680, 26684695, 30075139 and 2 more]; RPL32 (IntAct/CORUM) [PMID 12777385, 14681386, 14681455, 25901680, 26684695, 30075139 and 2 more]; RPL34 (IntAct/CORUM) [PMID 14681386, 14681455, 25901680, 26684695, 30075139, 34081545 and 1 more]; RPL35 (IntAct/CORUM) [PMID 12777385, 14681386, 14681455, 25901680, 26684695, 30075139 and 2 more]; RPL35A (IntAct/CORUM) [PMID 12777385, 14681386, 14681455, 25901680, 26684695, 30075139 and 2 more]; RPL36 (IntAct/CORUM) [PMID 12777385, 14681386, 14681455, 25901680, 26684695, 30075139 and 2 more]; RPL36A (IntAct/CORUM) [PMID 12777385, 14681386, 14681455, 25901680, 26684695, 30075139 and 2 more]; RPL37 (IntAct/CORUM) [PMID 14681386, 14681455, 25901680, 26684695, 30075139, 34081545 and 1 more]; RPL37A (IntAct/CORUM) [PMID 12777385, 14681386, 14681455, 25901680, 26684695, 30075139 and 2 more]; RPL38 (IntAct/CORUM) [PMID 14681386, 14681455, 25901680, 26684695, 30075139, 34081545 and 1 more]; RPL39 (IntAct/CORUM) [PMID 12777385, 14681386, 14681455, 25901680, 26684695, 30075139 and 2 more]; RPL39L (IntAct) [PMID 14681455, 25901680, 30075139]; RPL3L (IntAct) [PMID 14681455, 25901680, 26684695, 30075139, 34081545, 36517592]; RPL4 (IntAct/CORUM) [PMID 12777385, 14681386, 14681455, 25901680, 26684695, 30075139 and 2 more]; RPL41 (IntAct/CORUM) [PMID 14681386, 14681455, 25901680, 26684695, 30075139, 34081545 and 1 more]; RPL5 (IntAct/CORUM) [PMID 12777385, 14681386, 14681455, 25901680, 26684695, 30075139 and 2 more]; RPL6 (IntAct/CORUM) [PMID 12777385, 14681386, 14681455, 25901680, 26684695, 30075139 and 2 more].
RPL23A is in a complex with RPL7 (IntAct/CORUM) [PMID 12777385, 14681386, 14681455, 25901680, 26684695, 30075139 and 2 more]; RPL7A (IntAct/CORUM) [PMID 12777385, 14681386, 14681455, 25901680, 26684695, 30075139 and 2 more]; RPL8 (IntAct/CORUM) [PMID 12777385, 14681386, 14681455, 25901680, 26684695, 30075139 and 2 more]; RPL9 (IntAct/CORUM) [PMID 12777385, 14681386, 14681455, 25901680, 26684695, 30075139 and 2 more]; RPL9P7 (IntAct/CORUM) [PMID 12777385, 14681386, 14681455, 25901680, 26684695, 30075139 and 2 more]; RPL9P8 (IntAct/CORUM) [PMID 12777385, 14681386, 14681455, 25901680, 26684695, 30075139 and 2 more]; RPLP0 (IntAct/CORUM) [PMID 12777385, 14681386, 14681455, 25901680, 26684695, 30075139 and 2 more]; RPLP1 (IntAct/CORUM) [PMID 12777385, 14681386, 14681455, 25901680, 26684695, 30075139 and 2 more]; RPLP2 (IntAct/CORUM) [PMID 12777385, 14681386, 14681455, 25901680, 26684695, 30075139 and 2 more]; RPS10 (CORUM) [PMID 14681386]; RPS11 (CORUM) [PMID 12777385, 14681386]; RPS12 (CORUM) [PMID 12777385, 14681386]; RPS13 (CORUM) [PMID 12777385, 14681386]; RPS14 (CORUM) [PMID 12777385, 14681386]; RPS15 (CORUM) [PMID 12777385, 14681386]; RPS15A (CORUM) [PMID 12777385, 14681386]; RPS16 (CORUM) [PMID 12777385, 14681386]; RPS17 (CORUM) [PMID 12777385, 14681386]; RPS18 (CORUM) [PMID 12777385, 14681386]; RPS19 (CORUM) [PMID 14681386]; RPS2 (CORUM) [PMID 12777385, 14681386]; RPS20 (CORUM) [PMID 14681386]; RPS21 (CORUM) [PMID 14681386]; RPS23 (CORUM) [PMID 12777385, 14681386]; RPS24 (CORUM) [PMID 12777385, 14681386].
RPL23A is in a complex with RPS25 (CORUM) [PMID 14681386]; RPS26 (CORUM) [PMID 14681386]; RPS27 (CORUM) [PMID 14681386]; RPS27A (CORUM) [PMID 14681386]; RPS28 (CORUM) [PMID 14681386]; RPS29 (CORUM) [PMID 12777385, 14681386]; RPS3 (CORUM) [PMID 14681386]; RPS3A (CORUM) [PMID 12777385, 14681386]; RPS4X (CORUM) [PMID 14681386]; RPS4Y1 (CORUM) [PMID 14681386]; RPS5 (CORUM) [PMID 14681386]; RPS6 (CORUM) [PMID 12777385, 14681386]; RPS7 (CORUM) [PMID 12777385, 14681386]; RPS8 (CORUM) [PMID 12777385, 14681386]; RPS9 (CORUM) [PMID 12777385, 14681386]; RPSA (CORUM) [PMID 14681386]; RSL1D1 (CORUM) [PMID 12777385]; SCYL2 (CORUM) [PMID 12777385]; SLC25A5 (CORUM) [PMID 12777385]; SNU13 (CORUM) [PMID 12777385]; SRP14 (CORUM) [PMID 12777385]; SRPK1 (CORUM) [PMID 12777385]; TCOF1 (CORUM) [PMID 12777385]; TOP1 (CORUM) [PMID 12777385]; TUBA1A (CORUM) [PMID 12777385].
RPL23A is in a complex with TUBB1 (CORUM) [PMID 12777385]; TUFM (CORUM) [PMID 12777385]; U2AF1 (CORUM) [PMID 12777385]; U2AF2 (CORUM) [PMID 12777385]; UBA52 (IntAct/CORUM) [PMID 14681386, 14681455, 25901680, 26684695, 30075139, 34081545 and 1 more]; YBX1 (CORUM) [PMID 12777385].